Organism: Homo sapiens
Source: Orphanet rare diseases and associated genes

Associated genes (1):
- KLHL3 (kelch like family member 3): disease-causing germline mutation(s), PMID:22073419

Disease: Pseudohypoaldosteronism type 2D
Identifier: ORPHA:300525
Parent terms: is a Pseudohypoaldosteronism type 2
